PD182434
Homo sapiens, Probes & Drugs

Targets (4):
- BACE1 (beta-secretase 1): biochemical pActivity 5.46; cellular pActivity 5.46
- APP (amyloid beta precursor protein): cellular pActivity 5.38
- BACE2 (beta-secretase 2): biochemical pActivity 6.11
- REN1: biochemical pActivity 5.02
